microRNA set: NONHSAG030823
Species: Homo sapiens
Database: miEAA, NPInter precursor

microRNAs (3):
- hsa-mir-148a
- hsa-mir-148b
- hsa-mir-150
